Organism: Homo sapiens
Source: Gene Ontology annotations
Aspect: biological process
Evidence codes: IBA biological aspect of ancestor; IDA direct assay; IMP mutant phenotype; ISS sequence or structural similarity

Genes annotated directly (5):
- DFFB (DNA fragmentation factor subunit beta): involved in, IDA PMID:10959840
- ACIN1: involved in, IDA PMID:10490026
- ERN2 (endoplasmic reticulum to nucleus signaling 2): involved in, IMP PMID:11175748
- TOP2A (DNA topoisomerase II alpha): involved in, IDA PMID:10959840; IBA
- GPER1 (G protein-coupled estrogen receptor 1): involved in, ISS

GO term: apoptotic chromosome condensation
The compaction of chromatin during apoptosis.
Identifier: GO:0030263
Synonyms: pyknosis
Parent terms: is a chromosome condensation; part of apoptotic nuclear changes
